single-strand selective uracil DNA N-glycosylase activity
Macaca mulatta, Gene Ontology annotations

Catalysis of the cleavage of the N-C1' glycosidic bond between the damaged DNA base and the deoxyribose sugar, releasing a free base and leaving an apyrimidinic (AP) site. Enzymes with this activity recognize and remove uracil bases present in single-stranded DNA.

Identifier: GO:0017065
Synonyms: single-strand selective monofunctional uracil-DNA glycosylase activity
Parent terms: is a uracil DNA N-glycosylase activity
Aspect: molecular function
Evidence codes: IBA biological aspect of ancestor; IEA electronic annotation

Genes annotated directly (1):
- SMUG1 (single-strand-selective monofunctional uracil-DNA glycosylase 1): enables, IBA; IEA
